PER1
Homo sapiens, Harmonizome dataset NURSA Protein-Protein Interactions

period circadian clock 1. This gene is a member of the Period family of genes and is expressed in a circadian pattern in the suprachiasmatic nucleus, the primary circadian pacemaker in the mammalian brain. Genes in this family encode components of the circadian rhythms of locomotor activity, metabolism, and behavior. This gene is upregulated by CLOCK/ARNTL heterodimers but then represses this upregulation in a feedback loop using PER/CRY heterodimers to interact with CLOCK/ARNTL. Polymorphisms in this gene may increase the risk of getting certain cancers. Alternative splicing has been observed in this gene; however, these variants have not been fully described. [provided by RefSeq, Jan 2014] (NCBI Entrez Gene Database, 5187)

Link: http://www.ncbi.nlm.nih.gov/gene/5187
Set type: interacting protein
Association: protein-protein associations by co-occurrence of proteins in complexes recovered using IP-MS
Measurement: protein complex by immuno-precipitation followed by mass spectrometry

Genes (1):
- CRY2 (cryptochrome circadian regulator 2)
